Gene set: Prespliceosome
Species: Homo sapiens
Database: Harmonizome dataset COMPARTMENTS Text-mining Protein Localization Evidence Scores 2025
Description: A spliceosomal complex that is formed by association of the 5' splice site and the branch point sequence with specific snRNPs. The prespliceosome includes many proteins in addition to those found in the bound snRNPs. Commitment to a given pair of 5' and 3' splice sites occurs at the time of prespliceosome formation. Prespliceosome complexes are not active for splicing, but are instead an early step in the assembly of a spliceosomal complex. (Gene Ontology, GO_0071010)
Link: http://amigo.geneontology.org/amigo/term/GO:0071010
Set type: cellular component
Association: protein-cellular component associations from automated text-mining of biomedical literature
Measurement: association by text-mining

Genes (693):
LSM2, DDX46, U2AF2, SF1, SF3A3, SF3B1, SF3A1, SF3A2, DDX23, SNRNP200, DHX38, U2AF1, EFTUD2, SNRPA1, SF3B3, SNRPC, SF3B2, RBM5, SF3B4, DHX8, PHF5A, DHX16, SNRNP70, DHX15, DDX39B,
SF3B6, SART1, HTATSF1, PRPF40A, PRPF3, SNRPA, CWC25, SRSF2, SF3B5, SRSF1, HNRNPC, LUC7L, HNRNPDL, YJU2, PRPF39, SLU7, PRPF31, RBMX2, PRPF18, PRPF38A, SRSF3, XAB2, SRPK1, PTBP1, RBM25,
RBM10, CDC5L, USP39, PRPF6, PRPF8, PNISR, SRSF6, SRPK2, HNRNPA1, DDX42, CWC22, RBM17, BUD13, KHDRBS1, PRP4K, RBFOX2, TXNL4A, CRNKL1, CDC40, SRSF4, SNRPD3, COLEC11, PRPF4, ZRSR2, SRSF5,
SRSF7, RBM39, TFIP11, SNRNP48, SMNDC1, BUD31, CHERP, SNRPE, ZMAT2, DDX5, SNRPD2, SYF2, HNRNPM, SNRPB, RRM2, HNRNPL, RRM1, TRA2B, SMN2, SMN1, SART3, PNN, HNRNPH1, PLRG1, SRRM2,
SRSF11, SUGP1, RBFOX1, SNU13, U2SURP, SRSF9, SNRNP40, HNRNPH2, SRRM1, WBP4, SRSF10, RBM22, HNRNPF, TIA1, EIF4A3, SNRPB2, NTSR2, PCBP1, RBM4, HNRNPK, RNF113A, SNW1, ASCC3, CLK4, CD2BP2,
MBNL1, DHX9, RBM6, RNPC3, UBL5, PRPF19, LSM3, CCDC174, MFAP1, FMC1-LUC7L2, PUF60, DDX39A, LUC7L2, MST1R, LSM8, ESRP2, NOVA1, RBM42, HNRNPA2B1, FUS, CPSF7, RTF2, RSBN1L, ESRP1, GPATCH11,
DDX17, NCBP2, NTSR1, UPF1, NCBP1, PPIH, YJU2B, AAR2, PAPOLA, DNAJC8, MMP11, SNIP1, PTBP2, MKNK2, CPSF1, ADAR, DCAF15, MTREX, YBX1, SMU1, DIS3, PAPOLG, CWC27, MORF4L1, SFPQ,
PRMT5, PRPF40B, MYC, LSM4, CLK3, SREK1, SNRPF, HNRNPLL, RPP40, PAPOLB, RP9, TRIR, SKIC2, HNRNPD, LUC7L3, USB1, NXF1, TRA2A, TCERG1, MBNL2, CENATAC, DDB1, CPSF3, BCAS2, DNAH8,
HNRNPAB, LSM7, SUPT5H, SYMPK, SMIM3, KHDC4, THRAP3, SLCO6A1, GEMIN7, COPS5, CD44, TUT7, CELF1, MATR3, HNRNPU, WDR33, CSTF2, ENAH, SUPT3H, CHD7, U2AF1L4, DHX36, CASP2, UBE2D2, EXOSC10,
GPATCH2, PCF11, CPSF4, ZNF830, KHSRP, SRRM4, NUDCD1, LSM5, COIL, SGF29, FAM107B, ILF2, CPSF6, CASC3, PPIL4, KDELR2, ELAVL1, BCL2L1, MDM4, PABPN1, DDB2, JAG2, SRC, ARGLU1, TUT4,
RBMX, DBR1, ZNF629, ZNF763, ZNF501, ZNF44, ZNF436, LSM1, GAPDH, SAP30BP, NONO, ILF3, ZNF569, EWSR1, KLF6, ZMAT3, SETD2, QKI, LIN9, ALYREF, DYRK1A, WBP11, FGFR2, ALKBH5, RNPS1,
TP53, CELF2, RALY, BRCA1, TNPO3, NUMB, TUT1, TAF5, SMC4, CHD1, DSCAM, MBNL3, GPATCH1, TPM2, RAD51, SMARCC2, SRPK3, NUMBL, ZBTB1, MMP10, RELL2, TIAL1, KAT2A, TAF6, KAT2B,
TARDBP, POLR2A, USP4, PPP1R8, AURKB, H3-3B, MYSM1, EIF4G1, PPEF1, H3-5, H3C13, TAF6L, H3-7, H3-4, CPSF2, AKR1C3, MYBPH, H3C7, MYEF2, DNAJC5, NOVA2, CNBP, XRN2, SAP18, EXOSC3,
MDM2, BIN3, TAF12, PABPC1, PAICS, CSTF1, TCEA2, PCBP2, SNRNP25, PSPC1, ATM, UPF3B, METTL3, DDX54, GFUS, SMG5, ADAT1, EIF4A1, IMPA2, CSTF3, DMD, MAPT, TAF5L, MEPCE, JMJD6,
TENT4B, PRMT1, EIF4A2, DROSHA, BRD9, RBBP6, SUPT6H, LGALS4, MCL1, SARNP, TCEA1, PELO, NRDE2, RNF113B, MTPAP, TAF9, ZNF226, FBL, FUBP3, AQR, EDA, ECM2, METTL14, TADA3, GPATCH2L,
SRSF12, DDX1, DCAF8, TOP1MT, TOE1, MAGOHB, PHGDH, PIAS1, FMR1, ATXN2, TCEA3, HOXC5, SFSWAP, SLC6A4, INTS3, EIF4E, DDX56, POLR2C, RANBP2, ATXN1, PRKAR1B, UTS2B, SRP9, DNAJC7, CWC15,
DDX55, RBM23, POLI, DDX3X, AREG, AKT1, EXOSC9, PTPMT1, DCTN4, RPL30, YTHDC1, EXOSC6, GOLPH3, C1D, CCNG1, RBM27, LZTR1, ARMC7, BIN1, TSEN15, RBM8A, ZNF274, NUDT21, DDX10, MTOR,
TRAF3, ZCCHC7, SDE2, ENY2, TAF10, SUPT7L, UPF2, CEBPD, USP3, DICER1, POTEF, FN1, SMG1, GEMIN2, CARM1, BCLAF1, CDK9, TOP1, MC3R, DCP2, EXOSC1, THOC2, DDX41, ZFR2, SNUPN,
CDK10, SNRNP27, SUPT4H1, CDA, SRP54, RPL5, XRCC5, TPM1, PKM, METTL16, EXOSC5, ZFR, PCNX3, RPP38, KHDRBS2, KRTAP24-1, TRAF6, CCND1, TCOF1, TENT4A, ADA, LBR, DUSP11, CFLAR, PTPRC,
ZNF143, GPATCH3, ZDHHC16, SMARCC1, USH1G, UPF3A, MMUT, PPIL1, SSC4D, PRRC2C, TBP, MAP3K7, MYB, SMG8, ZUP1, SYNCRIP, TARS1, RBM3, CIB2, P2RX6, FASN, UQCRHL, PRRC1, EXOSC8, ELAPOR1,
CSTF2T, CCDC97, LFNG, CALM3, RNFT1, ZBTB37, ANKRD10, PSMG1, CELF3, NUCB1, FASTK, GEMIN5, DIS3L2, GTF2B, UNC119, ABCB7, SLC12A4, TTC1, RAPGEF1, CCDC15, RB1, CCAR1, SUMO2, TMEM14C, SUMO1,
SRFBP1, RBPMS, THOC6, CLSTN1, RBM4B, SND1, SMG9, FLII, HDAC9, RPS13, ZRANB2, REXO5, FAM32A, ADAT3, PXDC1, SOS1, EZH2, LSM6, NDUFB11, MADD, RPP25, ZNF692, POLM, CALML4, CALML6,
CALML5, UHRF1, CALML3, SSU72, DMPK, AIMP2, ING5, DDX27, RAPGEF2, UHMK1, MAVS, NDUFB7, FRA10AC1, DDX24, EGFR, YDJC, HIPK1, CDK12, RBM48, XRN1, ESR1, PIK3CA, KHDRBS3, RBM20, GPATCH8,
PIK3CB, PRKDC, HMGXB3, DDX47, PIK3CG, CTU1, POP5, RIGI, CIB1, SMG7, METTL22, TSEN54, ZFP36, DDX6, BCL2L11, RAVER1, MEI4, SETX, GPANK1, HNRNPA3, MAT1A, ERICH1, DIS3L, RAB7B, YTHDF3,
MAP3K3, ZFAND4, UBL7, TERT, ENTREP3, MACROH2A1, NFAT5, HIPK3, NDUFA8, ZNF18, TXNL4B, DDX18, PRMT7, DDX52, SFT2D2, PCIF1, DENND2C, ERBB2, ABI3, AGO2, XPO7, DCUN1D5, TTF2, INSR, PTEN,
BPTF, CTNNB1, HFM1, LARP6, CIZ1, PRCD, RIOK3, DGCR8, ACP7, CLCN1, XPO1, CCNT1, MRPS24, BCL2, MARK3, HORMAD2, ATXN7L3, CASP9, PRKRIP1, EDC3, DEK, CTNND1, GABRG2, TAF4, GPATCH4,
CIRBP, EBPL, RNASEH2A, ARHGEF9, ASXL3, DST, DXO, KAT5, HBS1L, SMG6, ELAVL2, DBF4B, SRRT, SNRPN, IWS1, ZNF704, BRD4, GPKOW, USP7, TADA2A, HIRIP3, ZNF443, LINC02762, PARP1, TAF8,
CTCFL, FKBP1C, FUBP1, PRPF38B, RPS6KB1, CTNNBL1, BRD1, GEMIN6, NRAS, METTL23, TMC7, TAGAP, CDK1, RPS14, NMT1, DNAJC17, HRAS, FAM168A
